# multiple mitochondrial dysfunctions syndrome 3

Organism: Rattus norvegicus
Source: Rat Genome Database disease ontology annotations
Evidence codes: ISO sequence orthology

A multiple mitochondrial dysfunctions syndrome that is characterized by loss of previously acquired developmental milestones in the first months or years of life, and has material basis in autosomal recessive inheritance of homozygous mutation in the iron-sulfur cluster assembly factor IBA57 gene on chromosome 1q42.

Genes annotated directly (1):
- Iba57 (iron-sulfur cluster assembly factor IBA57): ISO from OMIM; ISO from ClinVar PMID:17576681

Identifier: DOID:0080135
Synonyms: IBA57 deficiency; MMDS3
Parent terms: is a autosomal recessive disease; is a multiple mitochondrial dysfunctions syndrome
